rescue of stalled mitochondrial ribosome
Mus musculus, Gene Ontology annotations

A process of mitochondrial translational elongation that takes place when a mitochondrial ribosome has stalled during translation, and results in freeing the ribosome from the stalled translation complex.

Identifier: GO:7770016
Parent terms: is a mitochondrial translational elongation; is a rescue of stalled cytosolic ribosome
Aspect: biological process
Evidence codes: IEA electronic annotation; ISO sequence orthology; ISS sequence or structural similarity

Genes annotated directly (3):
- Mrpl58 (mitochondrial ribosomal protein L58): involved in, ISS; IEA; ISO
- Mtres1 (mitochondrial transcription rescue factor 1): involved in, ISS; IEA; ISO
- Mtrfr (mitochondrial translation release factor in rescue): involved in, ISS; IEA; ISO
